Organism: Homo sapiens
Source: miEAA, NPInter precursor

microRNAs (1):
- hsa-mir-30c-1

microRNA set: NONHSAG010645
